Gene set: Tay-Sachs Disease
Species: Homo sapiens
Database: Enrichr library DisGeNET
Set type: genes associated with a disease
Resource: https://www.disgenet.org

Genes (11):
GM2A, OGA, FCGRT, HEXA, HEXB, HHEX, UBR5, GJB2, SOD1, IGFALS, HEXD
